frontotemporal dementia 1
Rattus norvegicus, Rat Genome Database disease ontology annotations

A frontotemporal dementia that has material basis in heterozygous mutation in the MAPT gene, which encodes microtubule-associated protein tau, on chromosome 17q21.

Identifier: DOID:0051060
Synonyms: FTD1
Parent terms: is a frontotemporal dementia
Evidence codes: ISO sequence orthology

Genes annotated directly (2):
- Psen1 (presenilin 1): ISO from OMIM
- Mapt (microtubule-associated protein tau): susceptibility, ISO from OMIM
